MXI1 (MAX interactor 1, dimerization protein) (part 2 of 7)
Homo sapiens, UniBind robust binding sites

Method: ChIP-seq peaks with a well-placed motif match, within 1000 bases of a transcription start site; from most of the collection's experiments

Genes with a site, most supported first, continued:
MCM4, PRKDC, UBE2V2, PCMTD1, ENSG00000228801, MRPL15, RRS1, RRS1-DT, ZBTB10, Y_RNA, E2F5, ENSG00000260493, AC011773.1, OTUD6B, OTUD6B-AS1, CCNE2, NDUFAF6, MTERF3, PTDSS1, RPL30, ENSG00000288752, POP1, RIDA, POLR2K, PABPC1,
ZNF706, UBR5, KLF10, LOC101927245, SLC25A32, DCAF13, EBAG9, EBAG9UORF, EIF3H, UTP23, ZHX1, ATAD2, NTAQ1, FBXO32, SQLE, SQLE-DT, DNAAF11, CHRAC1, GLI4, MINCR, ZNF696, RHPN1, RHPN1-AS1, ZC3H3, AC067930.8,
PYCR3, SCRIB, PUF60, ENSG00000287222, CYC1, SHARPIN, MAF1, HSF1, BOP1, ADCK5, SLC33A2, RECQL4, LRRC14, C8orf82, ZNF517, C8orf33, PUM3, ENSG00000289552, RCL1, BRD10, MIR4665, CCDC171, NDUFB6, APTX, CHMP5,
BAG1, NFX1, NOL6, DCAF12, KIF24, VCP, AL512604.3, EBLN3P, ZCCHC7, LOC105376034, GRHPR, ZBTB5, POLR1E, SLC25A51, ALDH1B1, FXN, ENSG00000285130, CARNMT1, HNRNPK, RMI1, SECISBP2, IARS1, CENPP, NOL8, MIRLET7A1HG,
AOPEP, AL157936.1, ERCC6L2-AS1, ERCC6L2, ZNF367, ANP32B, TEX10, FSD1L, ELP1, ABITRAM, TXN, PTBP3, PRPF4, CDC26, WDR31, POLE3, C9orf43, WHRN, FBXW2, B3GALT9, C5, CNTRL, TTLL11, NR6A1, ARPC5L,
ENSG00000289285, SLC2A8, LRSAM1, RPL12, TOR2A, FPGS, PTGES2, PTGES2-DT, ODF2, TBC1D13, PTPA, NTMT1, C9orf78, USP20, ABL1, ENSG00000289000, GTF3C4, DDX31, AK8, SPACA9, RALGDS, SURF6, REXO4, MRPS2, PIERCE1,
TMEM250, QSOX2, DNLZ, SNAPC4, PMPCA, ENTR1, SNHG7, MAN1B1, MAN1B1-DT, SSNA1, ANAPC2, TUBB4B, NSMF, PNPLA7, DPH7, EHMT1, MSL3, ENSG00000282840, GEMIN8, CLTRN, ENSG00000285602, CA5BP1, PRDX4, RPGR, USP9X,
DDX3X, NDUFB11, RBM10, RBM3, AC115618.1, SLC35A2, OTUD5, ENSG00000288908, RNU6-722P, GNL3L, OGT, TIMM8A, SLC25A5, SLC25A5-AS1, RNF113A, NDUFA1, TREX2, HAUS7, IDH3G, SSR4, RPL10, AC245140.2, DKC1, HES4, AL645608.1,
AGRN, UBE2J2, DVL1, VWA1, SSU72, SSU72-AS1, MIB2, FAAP20, PEX10, TPRG1L, AL513320.1, LINC01134, VAMP3, PER3, H6PD, SLC25A33, CTNNBIP1, LZIC, NMNAT1, AL357140.2, UBE4B, MAD2L2, MTHFR, CLCN6, PRDM2,
ZBTB17, FBXO42, NBPF1, ALDH4A1, PINK1, MIR6084, DDOST, SH2D5, AL663074.1, HP1BP3, USP48, ELOA, PITHD1, ELOA-AS1, LYPLA2, PNRC2, SRRM1, RSRP1, AL031432.3, RHCE, MACO1, MTFR1L, AL020996.1, STMN1, MIR3917,
ENSG00000289452, ARID1A, TENT5B, WDTC1, ENSG00000224311, GPR3, EYA3, PHACTR4, RCC1, YTHDF2, EPB41, MATN1-AS1, PUM1, SNRNP40, ZCCHC17, TMEM39B, AL445248.1, IQCC, ENSG00000224066, AL109945.1, RBBP4, TSLIG1, ZMYM6, ZMYM1, ENSG00000271741,
NCDN, KIAA0319L, C1orf216, TRAPPC3, ZC3H12A, LITATS1, MIR6732, MEAF6, SNIP1, EPHA10, YRDC, C1orf122, INPP5B, UTP11, POU3F1, MIR3659HG, CAP1, ZMPSTE24, ENSG00000259943, ZFP69B, ZFP69B-DT, ZNF684, FOXJ3, CCDC30, P3H1,
C1orf50, ENSG00000283580, CFAP144, ELOVL1, ENSG00000288772, ATP6V0B, ENSG00000285649, B4GALT2, RPS8, AL592166.1, SNORD55, NASP, ENSG00000289407, GPBP1L1, POMGNT1, LRRC41, UQCRH, CMPK1, ENSG00000290102, CC2D1B, AL513218.2, COA7, CZIB, CZIB-DT, IFT25,
LRRC42, MRPL37, CYB5R5, PARS2, DHCR24, ENSG00000233203, AC096536.2, FGGY, HSD52, ATG4C, ITGB3BP, EFCAB7, JAK1, DNAJC6, ENSG00000290094, DEPDC1, DEPDC1-AS1, AL353771.1, ZZZ3, FUBP1, SPATA1, GNG5, LMO4, GTF2B, LRRC8D,
ENSG00000272931, ZNF326, ENSG00000228175, EVI5, TMED5, CCDC18, BCAR3, GCLM, AGL, SLC35A3, AC118553.1, ENSG00000283761, EXTL2, SLC30A7, AC104506.1, PRPF38B, GPSM2, CLCC1, TMEM167B, TMEM167B-DT, PSRC1, LAMTOR5, LAMTOR5-AS1, DDX20, LOC101928718,
CAPZA1, RSBN1, AL137856.1, HIPK1, HIPK1-AS1, TRIM33, BCAS2, CSDE1, WDR3, GDAP2, CHD1L, H2BC21, SETDB1, ZNF687, ZNF687-AS1, THEM4, DENND4B, ENSG00000289935, AL358472.3, ADAR, ADAM15, SLC50A1, TRIM46, KRTCAP2, ENTREP3,
SCAMP3, RUSC1, RUSC1-AS1, ASH1L, MSTO1, AL353807.2, DAP3, YY1AP1, GON4L, LMNA, MIR9-1HG, NAXE, METTL25B, ISG20L2, MRPL24, UFC1, B4GALT3, DUSP12, AL356441.1, TADA1, CD247, SFT2D2, BLZF1, NME7, PRRC2C,
PRDX6, PRDX6-AS1, ZBTB37, GAS5, RABGAP1L, RABGAP1L-DT, MRPS14, SOAT1, TOR1AIP1, AL353708.3, ENSG00000230124, STX6, IER5, ENSG00000289589, GLUL, NPL, DHX9, ENSG00000287808, RGL1, ARPC5, EDEM3, RNF2, GLRX2, DENND1B, DDX59,
TMEM9, TIMM17A, KDM5B, ENSG00000228288, AC098934.4, ADIPOR1, ENSG00000288934, PPP1R15B, DYRK3, DYRK3-AS1, CD55, RCOR3, PACC1, ATF3, FLVCR1, FLVCR1-DT, RAB3GAP2, TAF1A, TAF1A-AS1, DEGS1, NVL, CNIH4, SRP9, TMEM63A, LINC01703,
ACBD3, PSEN2, ENSG00000288674, ARF1, MRPL55, IBA57, IBA57-DT, TTC13, ARV1, TSNAX, TSNAX-DT, TSNAX-DISC1, ENSG00000287856, IRF2BP2, AL732292.2, TBCE, LOC124904559, B3GALNT2, ENSG00000229291, CEP170, SDCCAG8, ADSS2, DESI2, DRC8, AHCTF1,
ZNF692, ZNF692-DT, LARP4B, IDI1, PFKP, ENSG00000288755, NET1, TASOR2, SFMBT2, CDC123, NUDT5, CDNF, HSPA14, MSANTD7, ARL5B, MIR1915, SKIDA1, OTUD1, AL512603.2, MASTL, YME1L1, ACBD5, AL160291.1, MTPAP, MAP3K8,
ENSG00000289874, ZNF438, ENSG00000289412, ENSG00000230555, ZNF487, NCOA4, MAPK8, OGDHL, IPMK, UBE2D1, JMJD1C, JMJD1C-AS1, SIRT1, HERC4, PBLD, RUFY2, DNA2, DDX50, VPS26A, TYSND1, SLC29A3, PSAP, DDIT4, DDIT4-AS1, DNAJB12,
MICU1, P4HA1, MRPS16, ENSG00000227540, PPP3CB, PPP3CB-AS1, AC073389.1, POFUT4, ENSG00000279689, CHCHD1, ENSG00000288823, ZSWIM8, VDAC2, RPS24, ZMIZ1-AS1, PCGF5, TNKS2, TNKS2-DT, HHEX, CEP55, FRA10AC1, HELLS, PI4K2A, HPS1, HPS1-AS1,
ENSG00000289758, GOT1, GOT1-DT, ENTPD7, AL133353.1, COX15, CUTC, ENSG00000285932, CHUK, ENSG00000227492, SLF2, AL138762.1, MRPL43, TWNK, NPM3, LDB1, FBXL15, BORCS7, ENSG00000270316, AL358790.1, NT5C2, CFAP58, CFAP58-DT, XPNPEP1, SMC3,
GPAM, TRUB1, PRDX3, RGS10, MCMBP, PSTK, OAT, EDRF1, EDRF1-DT, AL158835.2, MKI67, C10orf143, GLRX3, RIC8A, MIR6743, TALDO1, GATD1, GATD1-DT, RPLP2, CD151, AP006621.1, CHID1, ZNF195, RHOG, STIM1,
STIM1-AS1, AC090587.2, MIR4687, TAF10, DENND5A, RNF141, IRAG1-AS1, EIF4G2, LOC101928053, MICAL2, NCR3LG1, AC124798.2, SPTY2D1, METTL15, TCP11L1, CSTF3, CSTF3-DT, COMMD9, ACCS, SLC35C1, CKAP5, LRP4-AS1, NR1H3, ACP2, CELF1,
MTCH2, FNBP4, SLC43A1, TMEM109, TMEM109-DT, TMEM138, CYB561A3, CPSF7, SDHAF2, ENSG00000256591, FADS1, FADS2, AP001363.2, TUT1, ENSG00000255508, ROM1, EML3, GANAB, INTS5, LBHD1, UQCC3, BSCL2, TTC9C, RNU2-2, SNORD27,
ATL3, RTN3, RCOR2, TRPT1, NUDT22, FKBP2, LOC114841035, PPP1R14B, PPP1R14B-AS1, ESRRA, RPS6KA4, SF1, ENSG00000269038, EHD1, ARL2, ARL2-SNX15, SNX15, SYVN1, POLA2, ENSG00000285816, AP000944.6, CDC42EP2, SLC25A45, ENSG00000279243, AP000769.6,
LTBP3, PCNX3, RELA, RELA-DT, KAT5, CCDC85B, FOSL1, SF3B2, PC, ANKRD13D, AP001885.2, RPS6KB2, TMEM134, NDUFS8, GLTC1, CHKA, ENSG00000255236, LTO1, FADD, CTTN, ENSG00000246889, FAM86C1P, ENSG00000291186, XNDC1N, XNDC1N-ZNF705EP-ALG1L9P,
RNF121, ARAP1, STARD10, RELT, FAM168A, RAB6A, AP002770.1, C2CD3, PPME1, ACER3, AQP11, NDUFC2, NDUFC2-KCTD14, GAB2, ANKRD42, ANKRD42-DT, CREBZF, CTSC, LOC101929174, CHORDC1, ENSG00000280367, PANX1, FAM76B, CCDC82, JRKL,
TMEM123, AASDHPPT, KBTBD3, SLC35F2, RAB39A, NPAT, ATM, SIK2, DIXDC1, TTC12, TTC12-DT, RBM7, C11orf71, ENSG00000255663, REXO2, CEP164, AP000892.1, UBE4A, KMT2A, VPS11, LOC124902769, TBCEL, ENSG00000149557, STT3A, CHEK1,
ENSG00000288907, FOXRED1, SRPRA, DCPS, TIRAP-AS1, ST3GAL4, GSEC, JAM3, ACAD8, THYN1, FBXL14, ADIPOR2, ITFG2-AS1, ITFG2, ENSG00000258325, TIGAR, VAMP1, ENSG00000255966, ZNF384, ENSG00000289303, MLF2, TPI1, LRRC23, C12orf57, RNU7-1,
U47924.2, LPCAT3, M6PR, RECQL, GOLT1B, KRAS, INTS13, FGFR1OP2, MRPS35, ENSG00000256377, CCDC91, AC022364.1, ERGIC2, ETFBKMT, AMN1, AMN1-AS1, BICD1, BICD1-AS1, PPHLN1, ZCRB1, PUS7L, IRAK4, RAPGEF3, SLC48A1, CCDC184,
DRC2, RPL32P27, ARF3, ENSG00000272822, DDN, TUBA1B, TUBA1C, ENSG00000258101, TROAP, MCRS1, PRPF40B, FMNL3, NCKAP5L, BCDIN3D-AS1, GPD1, TFCP2, ATG101, TNS2-AS1, RARG, PFDN5, ENSG00000288663, AAAS, SP1, MAP3K12, TARBP2,
AC023509.3, ATF7, ATF7-NPFF, CALCOCO1, DNAJC14, TMEM198B, PA2G4, NABP2, STAT2, SHMT2, AC137834.2, R3HDM2, R3HDM2-DT, ARHGAP9, MARS1, CDK4, TBK1, AC135279.4, CAND1, DYRK2, RAP1B, ENSG00000289173, NUP107, LOC100507250, CCT2,
MIR3913-1, MIR3913-2, ZFC3H1, THAP2, TBC1D15, PHLDA1, ENSG00000257839, RLIG1, TMTC3, CEP290, NUDT4, ENSG00000257252, UBE2N, NDUFA12, NR2C1, VEZT, FGD6, TMPO, TMPO-AS1, APAF1, ARL1, AC063948.1, CHPT1, NUP37, TDG,
ENSG00000288744, TXNRD1, SLC41A2, NOPCHAP1, ALDH1L2, WASHC4, C12orf75, CRY1, AC078929.1, PRDM4, ANKRD13A, ENSG00000280426, GPN3, FAM216A, PPTC7, PHETA1, LINC02356, MAPKAPK5, MAPKAPK5-AS1, ENSG00000292259, RFC5, NRAV, ANAPC5, RNF34, ENSG00000286586,
TMEM120B, AC084018.1, LINC02985, MLXIP, VPS33A, ENSG00000256861, DENR, OGFOD2, ENSG00000256028, MPHOSPH9, MTRFR, SBNO1, MIR8072, TMED2, ENSG00000247373, GTF2H3, EIF2B1, TCTN2, CCDC92, ZNF664, ENSG00000274874, STX2, RAN, ENSG00000279283, EP400,
PXMP2, POLE, ENSG00000256632, CHFR, ENSG00000236617, ZNF891, ZNF10, ENSG00000256825, IFT88, LOC105370103, EEF1AKMT1, KATNAL1, AL353648.1, HSPH1, BRCA2, ZAR1L, RFC3, UFM1, LINC00571, NAA16, TPT1, ENSG00000170919, MED4, ATP7B, ALG11,
NEK5, LOC101929657, TDRD3, DIS3, PIBF1, CLN5, ENSG00000283208, DNAJC3, DNAJC3-DT, IPO5, PCCA, ENSG00000274605, BIVM, POGLUT2, BIVM-ERCC5, CARS2, ING1, ARHGEF7, AL353704.1, CDC16, TTC5, AL356019.1, PIP4P1, SUPT16H, LOC107984643,
DAD1, OXA1L, OXA1L-DT, MRPL52, ENSG00000280129, ACIN1, C14orf119, EMC9, RABGGTA, AL096870.6, AL096870.8, DTD2, ENSG00000203546, BAZ1A, PSMA6, KLHL28, TOGARAM1, ARF6, L2HGDH, DMAC2L, TXNDC16, GPR137C, DDHD1, DDHD1-DT, CNIH1,
ARID4A, PSMA3-AS1, JKAMP, L3HYPDH, ESR2, AL161756.1, ZBTB25, ZBTB1, FUT8, ENSG00000276116, ATP6V1D, EIF2S1, VTI1B, RBM25, ENSG00000258813, DNAL1, PNMA1, PTGR2, ENSG00000258653, ACYP1, ZC2HC1C, ENSG00000259687, LINC02288, POMT2, AHSA1,
VIPAS39, GTF2A1, GTF2A1-AS1, FOXN3, FOXN3-AS1, CALM1, LYSET, MOAP1, ENSG00000259066, BTBD7, UNC79, AK7, VRK1, SETD3, CCNK, YY1, SLC25A29, EIF5, ENSG00000291313, CRIP2, TEDC1, NIPA2, TUBGCP5, AVEN, NOP10,
NUTM1, GOLGA8A, CDIN1, MEIS2, ENSG00000288808, SPRED1, EIF2AK4, RPUSD2, KNL1, EXD1, CHP1, MGA, EHD4, PLA2G4E-AS1, TMEM87A, GANC, SNAP23, STARD9, CCNDBP1, AC068724.1, LOC124903478, TUBGCP4, ZSCAN29, SPG11, B2M,
PATL2, BLOC1S6, ENSG00000260170, DUT, DUT-AS1, GABPB1-IT1, GABPB1, ENSG00000244879, TRPM7, LOC128092252, ATOSA, ENSG00000287500, RSL24D1, DNAAF4, DNAAF4-CCPG1, NEDD4, MNS1, LINC03065, ADAM10, ENSG00000286897, CCNB2, BNIP2, ENSG00000259238, ICE2, RORA-AS1,
VPS13C, ENSG00000259251, TLN2, AC007950.2, USP3-AS1, TRIP4, SPG21, AC013553.3, PDCD7, CLPX, PARP16, SLC24A1, INTS14, DENND4A, TIPIN, AAGAB, IQCH, SENP8, PARP6, CELF6, ENSG00000273025, HEXA, HEXA-AS1, ENSG00000260729, NPTN,
SEMA7A, UBL7, UBL7-DT, SCAMP2, COX5A, PPCDC, MAN2C1, ENSG00000260274, FBXO22, HYKK, CHRNA5, TMED3, MTHFS, AC015871.7, FAH, AP3B2, SNHG21, AC105339.6, BTBD1, MIR4515, WDR73, ISG20, ABHD2, AC013565.3, TICRR,
GDPGP1, CIB1, ENSG00000284626, TTLL13, ENSG00000261147, NGRN, ENSG00000275674, UNC45A, HDDC3, ENSG00000272888, NR2F2, ARRDC4, ENSG00000259424, LINS1, ASB7, CAPN15, PIGQ, ENSG00000282907, RAB40C, WDR90, ENSG00000228201, RHOT2, STUB1, STUB1-DT, UNKL-AS1,
CLCN7, TELO2, IFT140, CRAMP1, JPT2, MRPS34, EME2, NUBP2, SPSB3, MSRB1, NDUFB10, GFER, NHERF2, MLST8, RNPS1, ABCA17P, ABCA3, TBC1D24, AMDHD2, CEMP1, ENSG00000215154, LOC652276, SRRM2, SRRM2-AS1, FLYWCH2,
ENSG00000289222, HCFC1R1, THOC6, LOC124900372, LINC00921, ENSG00000290183, ENSG00000288935, VASN, CORO7-PAM16, CORO7, NUDT16L1, DNAAF8, ANKS3, UBN1, GLYR1, ENSG00000140650, TMEM186, CARHSP1, CARHSP1-DT, CLEC16A, MIR193B, NTAN1, NDE1, MARF1, MIR484,
CCP110, REXO5, ERI2, LYRM1, DCUN1D3, ABCA15P, UQCRC2, AC092119.2, USP31, ZKSCAN2, ZKSCAN2-DT, SGF29, AC020765.2, AC145285.3, AC145285.6, TUFM, NFATC2IP, SPNS1, ENSG00000261067, CDIPT, CDIPTOSP, AC120114.2, SEZ6L2, ASPHD1, KCTD13,
ZNF771, SRCAP, SRCAP-AS1, MIR762HG, MIR4519, FBXL19, STX4, ZNF668, BCKDK, RUSF1, RUSF1-DT, LONP2, LOC124900375, ENSG00000260031, OGFOD1, NUDT21, MT2A, NUP93, NUP93-DT, ARL2BP, KIFC3, USB1, ZNF319, NAE1, PDP2,
CIAO2B, CES2, CBFB, HSF4, NOL3, E2F4, PLEKHG4, ATP6V0D1, ATP6V0D1-DT, THAP11, NFATC3, SLC7A6, SLC7A6OS, PRMT7, TANGO6, PDF, ST3GAL2, HYDIN, DHODH, DHX38, TXNL4B, AC009053.2, PDPR2P, GLG1, MLKL,
ZFP1, ENSG00000291051, TMEM231, WWOX, OSGIN1, MBTPS1, ENSG00000260018, GSE1, C16orf95, C16orf95-DT, ZCCHC14, KLHDC4, MVD, SNAI3-AS1, PIEZO1, GALNS, TRAPPC2L, CDH15, ANKRD11, CDK10, LINC02166, FANCA, ENSG00000198211, CENPBD1P, AFG3L1P,
GEMIN4, DBIL5P, TIMM22, MYO1C, PITPNA, MIR22HG, CTNS, SHPK, ENSG00000262304, CAMKK1, ZZEF1, CYB5D2, PELP1, PELP1-DT, RPS12P29, ARRB2, MINK1, PFN1, SPAG7, AC004771.4, ZNF232, ZNF232-AS1, RABEP1, TXNDC17, KIAA0753,
LOC122526780, ENSG00000215067, RNASEK, GABARAP, ENSG00000279641, GPS2, AC113189.1, CD68, WRAP53, TP53, ENSG00000280046, ENSG00000279152, MIR4521, BORCS6, NDEL1, MYH10, UBB, AC104024.4, FLCN, ENSG00000264187, MED9, DRC3, TOM1L2, GID4, ATPAF2,
POLDIP2, VMA12, ENSG00000258924, ALDOC, SPAG5, ENSG00000227543, TLCD1, ERAL1, DHRS13, COPRS, LRRC37B, ENSG00000264300, CDK5R1, RAD51D, PEX12, LOC105371749, TADA2A, DUSP14, SYNRG, AC243585.2, MSL1, TOP2A, EIF1, CNP, DHX58,
KCNH4, STAT5B, STAT3, ATP6V0A1, COASY, MLX, EZH1, CNTD1, COA3, AARSD1, PTGES3L-AARSD1, RUNDC1, PTGES3L, VAT1, NBR2, NBR1, ENSG00000267002, ENSG00000267340, DHX8, ETV4, ATXN7L3, EFTUD2, DNAAF19, CDC27, LRRC46,
MRPL10, SCRN2, CDK5RAP3, NFE2L1, NFE2L1-DT, CBX1, FAM117A, PDK2, ANKRD40, TOB1, TOB1-AS1, COX11, STXBP4, COIL, MSI2, ENSG00000286732, TUBD1, RPS6KB1, USP32, PPM1D, KCNH6, POLG2, GNA13, BPTF, KPNA2,
AMZ2, AC005332.1, PRKAR1A, ABCA5, CDC42EP4, RAB37, ARMC7, SUMO2, NUP85, MRPS7, GGA3, SLC25A19, GRB2, SMIM5, WBP2, TRIM65, AC087289.2, SRP68, PRPSAP1, SPHK1, AANAT, UBE2O, SNHG16, AC015802.4, SEPTIN9,
TNRC6C, SYNGR2, BIRC5, ENSG00000279886, CYTH1, EIF4A3, ENSG00000279259, AC120024.1, ACTG1, PCYT2, DUS1L, CSNK1D, ENSG00000287737, AC132872.1, LINC01970, CYBC1, AC132938.6, WDR45B, ENSG00000279613, RAB40B, ENSG00000289945, FN3KRP, ENSG00000263063, TYMS, ENSG00000176912,
AP001178.1, ENOSF1, YES1, AP000894.4, NDC80, METTL4, LINC00667, ENSG00000264575, AP001496.2, NDUFV2, ENSG00000265257, ENSG00000288939, ANKRD12, NDUFV2-AS1, MPPE1, AP001269.4, CEP192, ENSG00000266969, ESCO1, SNRPD1, NPC1, TAF4B, TRAPPC8, AC009831.1, RNF138,
ENSG00000265008, RPRD1A, CTIF, DYM, C18orf32, AC100778.3, MIR1539, ME2, SMAD4, ENSG00000289868, MEX3C, MBD2, C18orf54, STARD6, ATP8B1-AS1, NEDD4L, MALT1, MALT1-AS1, PMAIP1, RELCH, PIGN, PHLPP1, ZNF236, ZNF236-DT, MADCAM1,
CDC34, AC004156.1, FSTL3, GPX4, ATP5F1D, MIDN, ENSG00000288704, PWWP3A, C19orf25, REEP6, PCSK4, REXO1, ADAT3, SCAMP4, DOT1L, TIMM13, LMNB2, GADD45B, SGTA, ZNF57, NCLN, APBA3, MRPL54, YJU2, ENSG00000280247,
UBXN6, AC011498.1, DPP9, KDM4B, VMAC, ENSG00000267314, RANBP3, RANBP3-DT, RFX2, ALKBH7, KHSRP, ARHGEF18, ENSG00000267852, PNPLA6, XAB2, PET100, ENSG00000268400, SNAPC2, CTXN1, ENSG00000269139, HNRNPM, ENSG00000279827, ZNF558, MBD3L1, AC008734.2,
ENSG00000266950, PPAN, PPAN-P2RY11, EIF3G, DNMT1, ICAM1, RAVER1, AC114271.1, ICAM3, CDC37, MIR1181, ILF3, TMED1, KANK2, EPOR, ZNF653, ENSG00000267477, ZNF627, ZNF823, FBXW9, PRDX2, THSD8, RNASEH2A, GADD45GIP1, BRME1,
CC2D1A, GIPC1, HACL2, AKAP8, RAB8A, KLF2, EPS15L1, ENSG00000289330, MED26, ENSG00000141979, SIN3B, OCEL1, MRPL34, DDA1, GTPBP3, CCDC124, MAST3, PGPEP1, SSBP4, NR2C2AP, LINC00662, LINC02987, C19orf12, ENSG00000289030, CCNE1,
PDCD5, ANKRD27, RGS9BP, PEPD, AC010504.1, GPI, KMT2B, U2AF1L4, ENSG00000188223, PSENEN, ENSG00000267120, ARHGAP33, CAPNS1, ZNF567, ENSG00000225975, ZNF527, ZFP30, DPF1, TSLIG3C, ACTN4, SIRT2, NFKBIB, SARS2, MRPS12, ENSG00000288919,
PSMC4, AKT2, PLD3, C19orf47, BLVRB, SPTBN4, EGLN2, TGFB1, B9D2, RPS19, RABAC1, ZNF574, ENSG00000289115, ERF, CIC, IRGQ, ZNF576, SRRM5, SMG9, TOMM40, ENSG00000267282, CLASRP, ZNF296, PPP1R37, ERCC2,
ERCC1, PPM1N, OPA3, EML2-AS1, ENSG00000279407, DACT3, DACT3-AS1, BBC3, CCDC9, AC008532.1, INAFM1, SLC8A2, ODAD1, PPFIA3, C19orf73, AC011450.1, DKKL1, PIH1D1, RRAS, BCL2L12, IRF3, AP2A1, PNKP, TBC1D17, IL4I1,
ATF5, NUP62, POLD1, JOSD2, ETFB, AC008750.5, ZNF649, PPP2R1A, ZNF766, ZNF83, ZNF320, ZNF321P, ZNF347, ZNF525, ZNF331, MYADM, ENSG00000228323, NDUFA3, OSCAR, LENG1, MBOAT7, TSEN34, DNAAF3, LOC124904795, KMT5C,
AC020922.4, RPL28, UBE2S, ZNF628, ENSG00000269859, NAT14, EPN1, AC008735.2, ZNF444, ZNF17, ZSCAN22, LOC105372480, ZNF837, ZNF584, ENSG00000232098, ZNF324B, ZNF324, ZNF446, AC012313.7, SLC27A5, AC012313.9, ZBTB45, TRIM28, RN7SL525P, ADI1,
LOC124907725, ENSG00000289136, KIDINS220, AC093904.1, KLF11, PDIA6, SLC66A3, DDX1, SMC6, GEN1, SF3B6, ASXL2, CENPA, MAPRE3, OST4, KHK, CCDC121, GPN1, ENSG00000119812, ATL2, HNRNPLL, THUMPD2, LINC01126, MSH6, ERLEC1,
CIMIP6, PPP4R3B, PPP4R3B-DT, REL, REL-DT, PUS10, PEX13, USP34, USP34-DT, XPO1, MDH1, WDPCP, CEP68, LINC02245, PPP3R1, GFPT1, ZNF638, PRADC1, TET3, AC073046.1, ST3GAL5, CHMP3, EIF2AK3-DT, AC021188.1, ARID5A,
KANSL3, TMEM131, MAP4K4, GCC2, LIMS1, GCC2-AS1, RANBP2, ANAPC1, TMEM87B, AC093675.1, SLC35F5, STEAP3, DBI, C2orf76, TMEM185B, RALB, RNU4ATAC, ENSG00000265451, CLASP1, NIFK-AS1, SFT2D3, FAM168B, LINC03124, UBXN4, MCM6,
QTMAN, RIF1, NR4A2, WDSUB1, PPIG, SSB, METTL5, UBR3, GORASP2, SLC25A12, PDK1, ENSG00000225205, LNPK, AGPS, AGPS-DT, PRKRA, PJVK, HIBCH, STAT1, CLK1, TMEM237, AC007279.2, AC064836.3, BMPR2, FAM117B,
ICA1L, CARF, WDR12, CYP20A1, ENSG00000289294, ABI2, NDUFS1, EEF1B2, ENSG00000277502, FZD5, IDH1, IDH1-AS1, BARD1, SNHG31, TUBA4A, TUBA4B, DNPEP, DNPEP-AS1, CHPF, TMEM198, MRPL44, CUL3, RHBDD1, ENSG00000290086, MFF,
MFF-DT, LRRFIP1, HES6, HDAC4, HDAC4-AS1, COPS9, RNPEPL1, HDLBP, STK25, ENSG00000289555, ENSG00000233806, ZCCHC3, TRIB3, SCRT2, ENSG00000270299, FKBP1A, ENSG00000274322, MIR6869, ENSG00000226644, ENSG00000286022, AL121899.4, PTPRA, ITPA, ENSG00000289494, MAVS,
SHLD1, KIF16B, DSTN, RRBP1, KAT14, PET117, ENSG00000234832, NAPB, ENTPD6, PYGB, GINS1, ID1, ENSG00000289875, BCL2L1, TM9SF4, E2F1, EIF2S2, PIGU, ENSG00000235214, SPAG4, CPNE1, RBM12, PHF20, AAR2, DLGAP4,
DLGAP4-AS1, RBL1, AL136172.1, SRC, AL109614.1, ACTR5, PLCG1, PLCG1-AS1, ZHX3, OSER1, OSER1-DT, TTPAL, STK4, STK4-DT, DNTTIP1, WFDC3, PLTP, PCIF1, AL162458.1, ZNF335, TP53RK, ENSG00000271784, NCOA3, SLC9A8, SNAI1,
CEBPB-AS1, PTPN1, PARD6B, ZFP64, PFDN4, RAE1, RBM38, RAB22A, ENSG00000291067, NELFCD, ENSG00000285091, ATP5F1E, ENSG00000289837, MTG2, ENSG00000289537, ADRM1, LAMA5, AL357033.3, TCFL5, DIDO1, GID8, ARFRP1, ZGPAT, DNAJC5, ZNF512B,
SAMD10, PRPF6, C21orf91, MRPL39, USP16, AF129075.2, CCT8, ENSG00000156273, SOD1, ENSG00000234509, IFNAR1, ENSG00000289238, GART, SLC5A3, MRPS6, ENSG00000272657, ENSG00000159216, SETD4, ENSG00000236677, MORC3, AP000692.2, CHAF1B, HLCS, HLCS-AS1, TTC3,
PIGP, PKNOX1, PFKL, COL18A1, ENSG00000288885, LSS, MCM3AP-AS1, MCM3AP, YBEY, HDHD5, HDHD5-AS1, BCL2L13, BID, PEX26, AC016027.1, ENSG00000288683, ESS2, CLTCL1, ENSG00000287146, UFD1, CDC45, COMT, TANGO2, KLHL22, SNAP29,
PI4KA, CRKL, P2RX6, ENSG00000284130, LRRC74B, ENSG00000206145, ENSG00000290799, SDF2L1, YPEL1, PPM1F, ENSG00000224086, GNAZ, GUSBP11, ENSG00000290440, ZNF70, CHCHD10, KIAA1671, CRYBB2P1, GRK3-AS1, GRK3, HPS4, SRRD, XBP1, Z93930.2, RHBDD3,
EWSR1, MTFP1, DRG1, EIF4ENIF1, AL096701.4, YWHAH, TOM1, AL008635.1, RBFOX2, EIF3D, GGA1, GCAT, POLR2F, C22orf23, TOMM22, ENSG00000228274, SUN2, RPL3, SNORD43, MIEF1, ATF4, SGSM3, ST13, XPNPEP3, ACO2,
PHF5A, DESI1, XRCC6, NAGA, Z99716.2, SMDT1, TCF20, ENSG00000182057, TTLL1, TTLL12, PARVB, AL008718.2, TRMU, ZBED4, TRABD, PLXNB2, DENND6B, TRNT1, SETMAR, ENSG00000144455, EDEM1, AC026202.2, THUMPD3, AC026191.1, JAGN1,
TATDN2, ENSG00000289763, SEC13, ATG7, VGLL4, IQSEC1, SGO1, ENSG00000231304, CMC1, GLB1, TMPPE, UBP1, MLH1, EPM2AIP1, GOLGA4-AS1, VILL, ACVR2B, ACVR2B-AS1, CTNNB1, SNRK, ANO10, ABHD5, SCAP, ELP6, DHX30,
ZNF589, ENSG00000164053, AC134772.1, PRKAR2A, PRKAR2A-AS1, KLHDC8B, GPX1, RHOA, TCTA, ENSG00000290318, CISH, DCAF1, ENSG00000272762, TWF2-DT, TWF2, PHF7, BAP1, RFT1, TKT, DCP1A, ENSG00000174840, AC092418.2, SLMAP, ABHD6, RPP14,
HTD2, PXK, CFAP20DC, ENSG00000243295, KBTBD8, AC020655.1, PROS1, TRMT10C, PCNP, NFKBIZ, ALCAM, TMEM39A, POGLUT1, TIMMDC1, ENSG00000272662, LRRC58, BTNL12P, EAF2, IQCB1, WDR5B, ENSG00000242531, WDR5B-DT, PDIA5, UMPS, ENSG00000288713,
ZNF148, ENSG00000289324, FAM86JP, LINC02614, AC092903.2, CHCHD6, MCM2, SEC61A1, GATA2, MBD4, IFT122, DNAJC13, UBA5, ACAD11, TOPBP1, ENSG00000291042, RYK, PCCB, NCK1, NCK1-DT, GK5, PLS1, U2SURP, U2SURP-AS1, GYG1,
HPS3, SERP1, SELENOT, ENSG00000244265, SMC4, SEC62, FHL1P1, TNIK, ENSG00000279673, FNDC3B, ZNF639, ACTL6A, MCCC1, YEATS2, PARL, RPSAP31, ENSG00000283765, ABCC5, EIF2B5, ENSG00000272721, AP2M1, PSMD2, FAM131A, CLCN2, POLR2H,
VPS8, TMEM41A, TMEM41A-DT, SNORD2, ENSG00000289385, ATP13A3, ENSG00000233058, XXYLT1, FBXO45, WDR53, RUBCN, FYTTD1, PIGG, ZNF721, ENSG00000273179, SLBP, RNF4, TNIP2, FAM86EP, ENSG00000253917, STX18, STX18-AS1, MAN2B2, MRFAP1L2, LINC02482,
KIAA0232, FAM86KP, WDR1, ENSG00000289865, MED28, MED28-DT, NCAPG, DCAF16, PACRGL, SEPSECS, ENSG00000281501, PGM2, RFC1, ATP8A1, ENSG00000260519, COMMD8, LOC107986277, NFXL1, DANCR, LOC107986281, FIP1L1, ENSG00000282278, UBA6, UBA6-DT, RUFY3,
GRSF1, ANKRD17, ANKRD17-DT, MTHFD2L, AC093677.2, NUP54, ENSG00000286074, CCNG2, CNOT6L, ANTXR2, THAP9-AS1, THAP9, HSD17B11, HERC5, HERC3, EIF4E, AC019131.1, METAP1, H2AZ1, ENSG00000245322, SLC39A8, ENSG00000246560, CISD2, SLC9B1, CENPE,
GSTCD, INTS12, RPL34, RPL34-DT, AP1AR, ENSG00000260526, SNHG8, SNORA24, CCNA2, SPRY1, INTU, LARP1B, ENSG00000288785, OTUD4, RPS3A, ARFIP1, TIGD4, MND1, C4orf46, ETFDH, MSMO1, NEK1, GALNT7, GALNT7-DT, ACSL1,
CYP4V2, FLJ38576, ENSG00000248925, PDCD6, PDCD6-AHRR, MTRR, FASTKD3, MARCHF6, MARCHF6-DT, ROPN1L, ENSG00000250600, DAP, DAP-DT, DNAH5, TARS1, ENSG00000249572, RAI14, AC025754.1, NUP155, TTC33, FBXO4, NNT, ENSG00000248092, MRPS30, SETD9,
AC008937.1, GPBP1, ENSG00000289152, PPWD1, CENPK, PIK3R1, MRPS27, TNPO1, BTF3, ENSG00000272525, AGGF1, ENSG00000285000, TBCA, JMY, HOMER1, SERINC5, ENSG00000288741, SSBP2, RASA1, POLR3G, MBLAC2, ARRDC3-AS1, AC025766.1, ARSK, SKIC3,
RHOBTB3, CAST, AC009126.1, RIOK2, AC008883.3, CHD1, LOC100289230, PAM, FBXL17, ENSG00000286503, PJA2, APC, REEP5, DCP2, FEM1C, TMED7, TMED7-TICAM2, ATG12, AP3S1, DMXL1, ENSG00000249494, SRFBP1, PRRC1, ISOC1, HINT1,
P4HA2, SLC22A4, SHROOM1, SKP1, CDKL3, CAMLG, C5orf24, BRD8, KIF20A, EGR1, MATR3, APBB3, SLC35A4, TMCO6, RELL2, DELE1, PRELID2, TCERG1, GRPEL2, ENSG00000285736, CSNK1A1, PPARGC1B, ZNF300, TNIP1, ENSG00000289970,
ANXA6, AC008641.1, G3BP1, LOC100652758, MFAP3, FAM114A2, CLINT1, HMMR, NUDCD2, MIR3912, STK10, ATP6V0E1, NSG2, RNF44, ZNF346, RAB24, PRELID1, PRR7, ENSG00000246334, PDLIM7, CLK4, RUFY1, ENSG00000280161, ZFP62, LINC01962,
ENSG00000250222, TRIM41, ENSG00000233937, EXOC2, ENSG00000271727, GMDS, GMDS-DT, WRNIP1, LINC01011, ENSG00000272277, BPHL, ECI2, ECI2-DT, AL136309.4, CDYL, SNRNP48, TMEM14C, GFOD1, ENSG00000237786, SIRT5, MCUR1, ENSG00000285639, ENSG00000271888, JARID2, DTNBP1,
KDM1B, E2F3, KIAA0319, TDP2, ACOT13, H2BC6, ENSG00000283064, H4C8, ENSG00000289447, BTN3A2, BTN3A1, HMGN4, ABT1, ZNF184, AL021918.5, ZKSCAN8, ENSG00000224157, RPP21, PRR3, C6orf136, GTF2H4, ENSG00000288473, VARS2, MICB, DDX39B,
DDX39B-AS1, GPANK1, CSNK2B, C2, ZBTB12, ATF6B, FKBPL, PPT2, PPT2-EGFL8, LOC100507547, ENSG00000285085, RNF5, AGPAT1, TAP2, ENSG00000250264, PSMB9, TAP1, KIFC1, PHF1, SYNGAP1, UQCC2, LEMD2, ENSG00000288879, SNRPC, TAF11,
ZNF76, PPARD, FANCE, SRPK1, STK38, PIM1, BTBD9, SAYSD1, ENSG00000124593, FRS3, PRICKLE4, TOMM6, USP49, CUL7, CUL9, ZNF318, ENSG00000287055, XPO5, POLH, TMEM63B, MRPL14, SLC29A1, NFKBIE, SUPT3H, CYP39A1,
SLC25A27, TNFRSF21, CD2AP, ENSG00000270761, ELOVL5, AL034374.1, SLC17A5, CDC50A, TMEM30A-DT, SENP6, BCKDHB, IBTK, UBE3D, PGM3, RWDD2A, PNRC1, PNISR, ENSG00000228506, USP45, HACE1, ENSG00000271099, PRDM1, ATG5, MTRES1, AFG1L
